Organism: Danio rerio
Source: ZFIN single-gene phenotypes, by affected structure or process
Aspect: biological process

Genes whose perturbation gives this phenotype (2):
- sox32 (SRY-box transcription factor 32): (arrested) AB/TU + MO2-sox32 ZDB-PUB-140923-29
- osr1 (odd-skipped related transcription factor 1): (increased occurrence) AB/TU + MO2-osr1 ZDB-PUB-140923-29

Further genes annotated to more specific terms (4):
- eomesa (eomesodermin homolog a)
- her5 (hairy-related 5)
- med12 (mediator complex subunit 12)
- mixl1 (Mix paired-like homeobox)

Phenotype: endodermal cell differentiation
The process in which a relatively unspecialized cell acquires the specialized features of an endoderm cell, a cell of the inner of the three germ layers of the embryo.
Identifier: GO:0035987
Synonyms: endoderm cell differentiation
Parent terms: is a cell differentiation; part of endoderm formation
Child terms with annotated genes: endodermal cell fate commitment (5)
